steroid hormone receptor binding
Mus musculus, miEAA, miRPathDB GO Molecular function mature

microRNAs (13):
mmu-miR-135a-5p, mmu-miR-135b-5p, mmu-miR-23a-3p, mmu-miR-23b-3p, mmu-miR-34c-5p, mmu-miR-449a-5p, mmu-miR-449b, mmu-miR-449c-5p, mmu-miR-503-5p, mmu-miR-511-5p, mmu-miR-532-5p, mmu-miR-582-5p, mmu-miR-664-3p
